germ layer
Homo sapiens, TISSUES (Jensen lab), knowledge channel; confidence from 1 to 5

A layer of cells produced during the process of gastrulation during the early development of the animal embryo, which is distinct from other such layers of cells, as an early step of cell differentiation. The three types of germ layers are the endoderm, ectoderm, and mesoderm.

Identifier: BTO:0000556
Parent terms: part of embryo
Child terms with annotated genes: ectoderm (10); mesoderm (1)
Aspect: BrendaTissueOBO

Genes annotated directly: confidence 4, UniProtKB-RC (11):
ABCB6 C11orf68 CGN CNKSR1 KCNMB2 NET1 PDLIM7 PPP4R1 SLC4A7 SOX11 TADA1
